Gene group: Mitochondrial 2fe-2s assembly complex (NIAUF)
Species: Drosophila melanogaster
Database: FlyBase gene groups
Identifier: FBgg0001989

Members (5):
bcn92 fh IscU ND-ACP Nfs1
